Organism: Mus musculus
Source: miEAA, GO Annotations indirect mature

microRNAs (7):
mmu-miR-297a-5p, mmu-miR-181a-5p, mmu-miR-7b-5p, mmu-miR-362-5p, mmu-miR-340-5p, mmu-miR-30e-5p, mmu-miR-27a-3p

microRNA set: putrescine biosynthetic process from ornithine (GO:0033387)
